CCDC169-SOHLH2 (CCDC169-SOHLH2 readthrough)
Homo sapiens, ChEA3 tissue library, brain

Content: genes co-expressed with the factor in samples of this tissue

Co-expressed genes (300):
NR6A1, RP11-700F16.2, AC002075.3, EFNA5, CEACAM4, PAMR1, GARS1P1, ACTBP12, OR7E101P, SKIDA1, CCL15-CCL14, SOHLH2, RP11-567B20.2, SALL4, IFNWP4, SHISA2, KRT18P40, CACNA2D4, EIF4EP2, PRTG, AC009133.22, RPS3AP52, MTCO1P43, RP11-93H12.3, LIM2,
CCNG1, GJA10, CTSLP1, ANKK1, RNASEH1P1, CD79B, ALDH7A1P1, RP3-339A18.3, AC016717.1, TULP1, MCRIP2P1, SPTLC1P5, RP11-552E4.5, CNN2P4, TMEM41B, AC079907.1, TRAV26-2, GREB1L, EIF2S3, RPL31P53, RPS16P9, GPC3, FCF1P8, RP11-40H19.1, RP4-809F4.1,
XG, KRT8P36, TMEM256P1, CXADR, PRSS3P1, OR51I2, AC010154.2, RP1-300I2.2, KRT8P14, GAPDHP19, HSPE1P3, RPS3A, C1QBPP1, RP11-973N13.5, CTD-2063L20.1, CMTM2, HTRA3, MTND2P32, RP11-108M9.5, SNRPFP1, RP11-3L10.2, UBE3D, TMEM35B, CLPSL2, RP1-121G13.3,
OCM2, RAX, HNRNPH1P1, ACTG1P11, ACTG1P2, PARD6B, ARL5AP2, RO60, CPS1, VSX2, UBE2G1, CRIP3, VN1R110P, OR1P1, KLRF2, FIGN, HNRNPCL2, RP11-747H12.7, G3BP1, CSNK1A1, CHP1, PCMTD1P3, LSM12, EIF3E, BLOC1S5-TXNDC5,
RP11-317B17.3, REST, CBX5, TAF9B, PIAS1, BAG4, UGT3A2, RP11-415I12.1, SEMA3A, PSPHP1, CCKBR, RHOQP1, LRRN1, OXER1, SET, S100A5, CTB-162E12.1, RBBP4P1, ARID3C, SPDYE14, RP11-85G20.2, CDV3, LTA4H, CDC123, FAM27E4,
LDHB, HNRNPA1, RP11-217O12.1, RBP1, AC019084.7, EI24P1, CDC20, CNN2, DCUN1D4, CCDC63, RP11-371A22.1, PRPF40A, MFAP2, SPANXN3, RP11-728C8.1, NPM1P28, PSMA4, TJP3, OR9P1P, PGM5, BSNDP2, C22orf42, GPR50, MAGEB16, VWDE,
WARS1P1, LAGE3P1, IGF2BP3, OTX2, DDX11L8, SBF2, RP5-1100E15.4, AURKAP1, OXCT2, DMKN, RP11-235P11.1, CCNB1, PSAT1P1, PGAM1P6, ZPR1, HNRNPA1P71, LMAN1, RP11-206F17.2, ENO3, ENO1, CCT4, STRN3, RP11-66N11.6, EIF3LP1, CEMIP2,
LIN28A, TMEM209, CTC-559E9.12, OR5BH1P, ANKRD10, ANAPC1P1, SBNO1, FRZB, USP44, OR56A4, RP11-58A17.2, PBX1, MSANTD2P1, NEK2P4, PAFAH1B2, RP11-365F18.6, RP11-533K11.1, SPATA31F3, NONO, EGLN3, XRCC5, HSP90AA6P, VIPAS39, SLIT2, THRAP3,
SINHCAF, ZNF705D, TOM1L1, PRDX6, FTLP15, SLX4IP, RP11-572P18.1, SALL4P1, HSPD1, RPS15A, TRIM59, HMMR, DNAJC24, RPS25, NDUFB8P1, OR56B4, SLC25A5P7, HACD3, RP6-24A23.6, WARS1, TGFBR1, PLK1, SPAG11B, PDCD4, EIF4E,
ARID2, C2orf15, SLC25A5P1, TMEM74, TNNC1, IRS4, FEZF1, CD4, KPNA6, CSNK2A2, IPO5, FILIP1, RP11-325O24.5, TRA2A, TEX55, MTND2P24, UBE2FP1, CSE1L, TRIM51BP, IGDCC4, UGDH, GNAT3, GSTP1, RPL3P2, LIN28B,
ENOX2, SMARCC1, OSBPL9P3, SIKE1, LRP2, CCNB2, BCAT1, GET1P1, KRT19P1, BATF2, MEIS1, DEPDC1, NPM1, C5orf15, NDUFS5P1, SFRP2, FPR2, NAALAD2, ZNF286A, FAM234B, PTPN13, TXNL1P1, NDNF, RPL7, TUBA3E,
EDEM1, PPP1CB, USP22, PTBP2, NR2C1, RAD54B, RHOA, WNK3, MTRNR2L6, RP11-22B10.3, RPL15, UBR2, LYPLA1, GTF2E1, PPP4R1L, SAR1A, SETP15, ABCB10P3, YWHAZP8, RPS16P8, PLEKHA8P1, SEC22B, PHF5AP1, HTR1D, EML4
